Set: 15318932-Table3
Species: Homo sapiens
Database: Harmonizome dataset GeneSigDB Published Gene Signatures
Study: PMID:15318932
Link: http://genesigdb.org/genesigdb/signaturedetail.jsp?signatureId=15318932-Table3
Set type: PubMedID
Association: gene-PubMedID associations by PubMedID of publication reporting gene signature
Measurement: association by data aggregation

Genes (51):
APEX1, APLP2, ASAH1, ATP6V1E1, BASP1, COL1A1, COL1A2, COL3A1, COL6A1, COXFA4, CTSK, DAZAP2, DCN, DNAJC1, EIF3H, EIF3K, FBN1, FIS1, FN1, H1-0, HNRNPA1, HNRNPD, IFITM3, LTAP1, LUM,
MDH1, MFAP2, MMP2, MRFAP1L1, MTPN, MXRA5, NSA2, OAZ1, PGK1, POSTN, PSMA4, PTPN12, SFRP2, SIGLEC5, SKP1, SPARC, SPARCL1, SPON2, SRSF5, SULF2, SYPL1, TCEAL3, TOMM20, TRPS1, VCAN,
VIM
